# unsaturated fatty acid biosynthetic process

Organism: Canis lupus familiaris
Source: Gene Ontology annotations
Aspect: biological process
Evidence codes: IBA biological aspect of ancestor; IEA electronic annotation

The chemical reactions and pathways resulting in the formation of an unsaturated fatty acid, any fatty acid containing one or more double bonds between carbon atoms.

Genes annotated directly (1):
- SCD5 (stearoyl-CoA desaturase 5): involved in, IBA; IEA

Genes annotated directly: involved in, IEA (10):
ELOVL1 ELOVL2 ELOVL3 ELOVL4 ELOVL5 ELOVL6 ELOVL7 FADS2 FADS3 SCD

Further genes annotated to more specific terms (12):
- ALOX15 (arachidonate 15-lipoxygenase)
- DAGLB (diacylglycerol lipase beta)
- MIF (macrophage migration inhibitory factor)
- PLA2G10 (phospholipase A2 group X)
- PRXL2B (peroxiredoxin like 2B)
- PTGDS (prostaglandin D2 synthase)
- PTGES (prostaglandin E synthase)
- PTGES2 (prostaglandin E synthase 2)
- PTGIS (prostaglandin I2 synthase)
- PTGS1 (prostaglandin-endoperoxide synthase 1)
- PTGS2 (prostaglandin-endoperoxide synthase 2)
- TBXAS1 (thromboxane A synthase 1)

Identifier: GO:0006636
Synonyms: unsaturated fatty acid anabolism; unsaturated fatty acid biosynthesis; unsaturated fatty acid formation; unsaturated fatty acid synthesis
Parent terms: is a fatty acid biosynthetic process; is a unsaturated fatty acid metabolic process
Child terms with annotated genes: prostanoid biosynthetic process (11); lipoxin A4 biosynthetic process (1)
